GO term: positive regulation of dense core granule transport
Species: Mus musculus
Database: Gene Ontology annotations
Description: Any process that activates or increases the frequency, rate or extent of dense core granule transport.
Identifier: GO:1904811
Synonyms: positive regulation of dense core vesicle transport; up regulation of dense core granule transport; up regulation of dense core vesicle transport; up-regulation of dense core granule transport; up-regulation of dense core vesicle transport; upregulation of dense core granule transport
Parent terms: is a positive regulation of intracellular transport; is a regulation of dense core granule transport
Regulates: positively regulates dense core granule transport
Child terms with annotated genes: positive regulation of anterograde dense core granule transport (3); positive regulation of retrograde dense core granule transport (1)
Aspect: biological process
Evidence codes: ISS sequence or structural similarity

Genes annotated directly (1):
- Eipr1 (EARP complex and GARP complex interacting protein 1): involved in, ISS PMID:27191843

Further genes annotated to more specific terms (3):
Map2 Mecp2 Trim46
